HumanCyc Pathways
Organism: Homo sapiens
Source: Harmonizome
Sets of proteins participating in pathways from HumanCyc

FLAD1, RFK (flavin biosynthesis)
AHCY, CTH, MAT1A, MAT2A, MAT2B (cysteine biosynthesis; The chemical reactions and pathways resulting in the formation of cysteine, 2-amino-3-mercaptopropanoic acid. (Gene Ontology, GO_0019344))
LCMT2, TYW1, TYW3 (wybutosine biosynthesis)
SMS (spermine biosynthesis; The chemical reactions and pathways resulting in the formation of spermine, a polybasic amine found in human sperm, in ribosomes and in some viruses and involved in nucleic acid packaging. (Gene Ontology, GO_0006597))
ALOX5, PTGS2 (aspirin-triggered lipoxin biosynthesis)
CEPT1, CHKA, CHKB, CHPT1, PCYT1A, PCYT1B (phosphatidylcholine biosynthesis; The chemical reactions and pathways resulting in the formation of phosphatidylcholines, any of a class of glycerophospholipids in which the phosphatidyl group is esterified to the hydroxyl group of choline. (Gene Ontology, GO_0006656))
TYR (L-dopachrome biosynthesis)
GGPS1 (geranylgeranyldiphosphate biosynthesis; The chemical reactions and pathways resulting in the formation of geranylgeranyl diphosphate. (Gene Ontology, GO_0033386))
GPT, GPT2 (alanine biosynthesis/degradation)
LSS (lanosterol biosynthesis)
GLUD1, GLUD2 (glutamate biosynthesis/degradation)
GCH1, PTS, SPR (tetrahydrobiopterin de novo biosynthesis)
ASL, ASS1, NOS1, NOS2, NOS3 (citrulline-nitric oxide cycle)
MTAP (S-methyl-5'-thioadenosine degradation)
CARNS1 (homocarnosine biosynthesis)
ABAT, ALDH6A1 (β-alanine degradation; The chemical reactions and pathways resulting in the breakdown of beta-alanine (3-aminopropanoic acid), an achiral amino acid and an isomer of alanine. It occurs free (e.g. in brain) and in combination (e.g. in pantothenate) but it is not a constituent of proteins. (Gene Ontology, GO_0019484))
DBH, DDC, PNMT (catecholamine biosynthesis; The chemical reactions and pathways resulting in the formation of any of a group of physiologically important biogenic amines that possess a catechol (3,4-dihydroxyphenyl) nucleus and are derivatives of 3,4-dihydroxyphenylethylamine. (Gene Ontology, GO_0042423))
HDC (histamine biosynthesis; The chemical reactions and pathways resulting in the formation of histamine, a physiologically active amine, found in plant and animal tissue and released from mast cells as part of an allergic reaction in humans. (Gene Ontology, GO_0001694))
PSTK, SARS1, SARS2, SEPHS1, SEPHS2, SEPSECS (selenocysteine biosynthesis; The chemical reactions and pathways resulting in the formation of selenocysteine, an essential component of glutathione peroxidase and some other proteins. (Gene Ontology, GO_0016260))
AGMAT, AZIN2 (putrescine biosynthesis II)
ALOX5, PTGS2 (aspirin triggered resolvin E biosynthesis)
GLS, GLS2 (glutamine degradation/glutamate biosynthesis)
GLUL (glutamine biosynthesis; The chemical reactions and pathways resulting in the formation of glutamine, 2-amino-4-carbamoylbutanoic acid. (Gene Ontology, GO_0006542))
FAH, GSTZ1, HGD, HPD, TAT (tyrosine degradation; The chemical reactions and pathways resulting in the breakdown of tyrosine, an aromatic amino acid, 2-amino-3-(4-hydroxyphenyl)propanoic acid. (Gene Ontology, GO_0006572))
NFS1 (iron-sulfur cluster biosynthesis)
BHMT, BHMT2, MTR (methionine salvage)
COMT (L-dopa degradation)
IPMK, ITPK1, MINPP1 (D-myo-inositol (1,4,5,6)-tetrakisphosphate biosynthesis)
CTSD, TPO (thyroid hormone biosynthesis)
DHFR2, SHMT2, TYMS (dTMP de novo biosynthesis (mitochondrial))
